(S)-(+)-3,4-MDMA (hydrochloride)
Homo sapiens, Probes & Drugs

Targets (6):
- HTR2A (5-hydroxytryptamine receptor 2A): biochemical pActivity 4.8
- CHRNB2 (cholinergic receptor nicotinic beta 2 subunit): biochemical pActivity 5.09
- CHRNA4 (cholinergic receptor nicotinic alpha 4 subunit): biochemical pActivity 5.09
- SLC6A4 (solute carrier family 6 member 4): biochemical pActivity 7.13
- TAAR1 (trace amine associated receptor 1): cellular pActivity 5.28
- SLC6A3 (solute carrier family 6 member 3): biochemical pActivity 6.85
